Organism: Caenorhabditis elegans
Source: Gene Ontology annotations
Aspect: molecular function
Evidence codes: IBA biological aspect of ancestor; IDA direct assay; IEA electronic annotation; IMP mutant phenotype

Genes annotated directly (3):
- met-2 (Histone-lysine N-methyltransferase met-2): enables, IMP PMID:17634190; IBA; IEA
- set-25 (Histone-lysine N-methyltransferase set-25): enables, IDA PMID:28428426
- set-26 (Histone-lysine N-methyltransferase set-26): enables, IDA PMID:24685137

Further genes annotated to more specific terms (1):
- set-6 (Histone-lysine N-methyltransferase set-6)

GO term: histone H3K9 methyltransferase activity
Catalysis of the reaction: S-adenosyl-L-methionine + histone H3 L-lysine (position 9) = S-adenosyl-L-homocysteine + histone H3 N6-methyl-L-lysine (position 9). This reaction is the addition of up to three methyl groups to the lysine residue at position 9 of the histone H3 protein.
Identifier: GO:0046974
Synonyms: histone H3K9 methylase activity; histone lysine N-methyltransferase activity (H3-K9 specific); histone methylase activity (H3-K9 specific); histone methyltransferase activity (H3-K9 specific); histone-H3K9 methyltransferase activity
Parent terms: is a protein-lysine N-methyltransferase activity; is a histone H3 methyltransferase activity
Child terms with annotated genes: histone H3K9 dimethyltransferase activity (1); histone H3K9me2 methyltransferase activity (2); histone H3K9 monomethyltransferase activity (1); histone H3K9 trimethyltransferase activity (2)
